negative regulation of erythrocyte apoptotic process
Sus scrofa, Gene Ontology annotations

Any process that stops, prevents or reduces the frequency, rate or extent of erythrocyte apoptotic process.

Identifier: GO:1902251
Synonyms: down regulation of erythrocyte apoptotic process; down regulation of RBC apoptotic process; down regulation of red blood cell apoptotic process; down-regulation of erythrocyte apoptotic process; down-regulation of RBC apoptotic process; down-regulation of red blood cell apoptotic process
Parent terms: is a negative regulation of myeloid cell apoptotic process; is a regulation of erythrocyte apoptotic process
Regulates: negatively regulates erythrocyte apoptotic process
Aspect: biological process
Evidence codes: IEA electronic annotation

Genes annotated directly (1):
- EPO (erythropoietin): involved in, IEA
